proteasomal protein catabolic process
Danio rerio, FishEnrichr library Phenotype GeneRIF Predicted zscore

Set type: genes predicted for the term from their co-expression with genes already linked to it

Genes (101):
- acvr1l (activin A receptor, type 1 like)
- acvr2ba (activin A receptor type 2Ba)
- ahctf1 (AT-hook containing transcription factor 1)
- aspm (assembly factor for spindle microtubules)
- atp2b1a (ATPase plasma membrane Ca2+ transporting 1a)
- atp2c1 (ATPase secretory pathway Ca2+ transporting 1)
- aurka (aurora kinase A)
- axin1 (axin 1)
- bmb (brambleberry)
- bmp15 (bone morphogenetic protein 15)
- brca2 (BRCA2 DNA repair associated)
- brd2a (bromodomain containing 2a)
- buc (bucky ball)
- ca15b (carbonic anhydrase 15b)
- caprin2 (caprin family member 2)
- cdc25b (cell division cycle 25B)
- cdc6 (cell division cycle 6 homolog (S. cerevisiae))
- cdh1 (cadherin 1, type 1, E-cadherin (epithelial))
- cdt1 (chromatin licensing and DNA replication factor 1)
- cep290 (centrosomal protein 290)
- cep72 (centrosomal protein 72)
- cetn4 (centrin 4)
- chd7 (chromodomain helicase DNA binding protein 7)
- chuk (component of inhibitor of nuclear factor kappa B kinase complex)
- cnot8 (CCR4-NOT transcription complex, subunit 8)
- cnp (2',3'-cyclic nucleotide 3' phosphodiesterase)
- ctcf (CCCTC-binding factor (zinc finger protein))
- ctnna1 (catenin alpha 1)
- ctnnb2 (catenin, beta 2)
- cyp11a1.1 (cytochrome P450 family 11 subfamily A member 1, tandem duplicate 1)
- ddx39ab (DExD-box helicase 39Ab)
- desi2 (desumoylating isopeptidase 2)
- dhx16 (DEAH-box helicase 16)
- dkc1 (dyskerin pseudouridine synthase 1)
- dnmt1 (DNA methyltransferase 1)
- dock1 (dedicator of cytokinesis 1)
- dtl (denticleless E3 ubiquitin protein ligase adapter)
- dvl2 (dishevelled segment polarity protein 2)
- elavl2 (ELAV like RNA binding protein 2)
- eomesa (eomesodermin homolog a)
- epb41l5 (erythrocyte membrane protein band 4.1 like 5)
- epcam (epithelial cell adhesion molecule)
- esco2 (establishment of sister chromatid cohesion N-acetyltransferase 2)
- ezh2 (enhancer of zeste 2 polycomb repressive complex 2 subunit)
- flii (FLII actin remodeling protein)
- gdf3 (growth differentiation factor 3)
- gspt1l (G1 to S phase transition 1, like)
- hcfc1a (host cell factor C1a)
- her5 (hairy-related 5)
- hmmr (hyaluronan mediated motility receptor)
- irag2 (inositol 1,4,5-triphosphate receptor associated 2)
- jmjd6 (jumonji domain containing 6, arginine demethylase and lysine hydroxylase)
- kif11 (kinesin family member 11)
- lnx2b (ligand of numb-protein X 2b)
- map9 (microtubule-associated protein 9)
- med24 (mediator complex subunit 24)
- mid1ip1l (MID1 interacting protein 1, like)
- mtrex (Mtr4 exosome RNA helicase)
- mylipa (myosin regulatory light chain interacting protein a)
- nanog (nanog homeobox)
- ncapd2 (non-SMC condensin I complex, subunit D2)
- ncaph (non-SMC condensin I complex, subunit H)
- ninl (ninein-like)
- nucleolin (nucleolin multifunctional protein)
- nusap1 (nucleolar and spindle associated protein 1)
- pak4 (p21 protein (Cdc42/Rac)-activated kinase 4)
- plk1 (polo-like kinase 1 (Drosophila))
- pnn (pinin, desmosome associated protein)
- pou5f3 (POU domain, class 5, transcription factor 3)
- prmt6 (protein arginine methyltransferase 6)
- pwp2h (PWP2 small subunit processome component)
- rab8a (RAB8A, member RAS oncogene family)
- rac1a (Rac family small GTPase 1a)
- racgap1 (Rac GTPase activating protein 1)
- rbpja (recombination signal binding protein for immunoglobulin kappa J region a)
- ror2 (receptor tyrosine kinase-like orphan receptor 2)
- rrm2 (ribonucleotide reductase M2 polypeptide)
- sall4 (spalt-like transcription factor 4)
- sass6 (SAS-6 centriolar assembly protein)
- slc25a25a (solute carrier family 25 member 25a)
- slc2a10 (solute carrier family 2 member 10)
- smad5 (SMAD family member 5)
- smarca4a (SWI/SNF related BAF chromatin remodeling complex subunit ATPase 4a)
- snu13b (SNU13 homolog, small nuclear ribonucleoprotein b (U4/U6.U5))
- sox11b (SRY-box transcription factor 11b)
- sox19b (SRY-box transcription factor 19b)
- ssrp1a (structure specific recognition protein 1a)
- st14a (ST14 transmembrane serine protease matriptase a)
- stk36 (serine/threonine kinase 36 (fused homolog, Drosophila))
- tbp (TATA box binding protein)
- tbx16 (T-box transcription factor 16)
- tjp3 (tight junction protein 3)
- tmprss4a (transmembrane serine protease 4a)
- tnpo2a (transportin 2a)
- top2a (DNA topoisomerase II alpha)
- ttk (ttk protein kinase)
- uhrf1 (ubiquitin-like with PHD and ring finger domains 1)
- unga (uracil DNA glycosylase a)
- vox (ventral homeobox)
- vrtn (vertebrae development associated)
- znf574 (zinc finger protein 574)
